# non-membrane spanning protein tyrosine kinase activity

Organism: Canis lupus familiaris
Source: Gene Ontology annotations
Aspect: molecular function
Evidence codes: IBA biological aspect of ancestor; IEA electronic annotation

Catalysis of the reaction: ATP + protein L-tyrosine = ADP + protein L-tyrosine phosphate by a non-membrane spanning protein.

Genes annotated directly (1):
- MELK (maternal embryonic leucine zipper kinase): enables, IBA; IEA

Genes annotated directly: enables, IEA (24):
- MTOR (mechanistic target of rapamycin kinase)
- WEE1 (WEE1 G2 checkpoint kinase)
- TYK2 (tyrosine kinase 2)
- FES (FES proto-oncogene, tyrosine kinase)
- DYRK1A (dual specificity tyrosine phosphorylation regulated kinase 1A)
- LYN (LYN proto-oncogene, Src family tyrosine kinase)
- SYK (spleen associated tyrosine kinase)
- TNK1 (tyrosine kinase non receptor 1)
- WEE2 (WEE2 oocyte meiosis inhibiting kinase)
- BAZ1B (bromodomain adjacent to zinc finger domain 1B)
- SRC (SRC proto-oncogene, non-receptor tyrosine kinase)
- MATK (megakaryocyte-associated tyrosine kinase)
- STYK1 (STY kinase 1)
- ABL2 (ABL proto-oncogene 2, non-receptor tyrosine kinase)
- ABL1 (ABL proto-oncogene 1, non-receptor tyrosine kinase)
- RIPK2 (receptor interacting serine/threonine kinase 2)
- FYN (FYN proto-oncogene, Src family tyrosine kinase)
- FER (FER tyrosine kinase)
- PTK2 (protein tyrosine kinase 2)
- EIF2AK3 (eukaryotic translation initiation factor 2 alpha kinase 3)
- BMX (BMX non-receptor tyrosine kinase)
- TNK2 (tyrosine kinase non receptor 2)
- ZAP70 (zeta chain of T cell receptor associated protein kinase 70)
- PRKCD (protein kinase C delta)

Genes annotated directly: enables, IEA; IBA (18):
JAK3 LCK TXK PKDCC TEC FGR PTK2B BLK FRK JAK1 LOC119865729 SRMS YES1 JAK2 HCK CSK ITK BTK

Identifier: GO:0004715
Parent terms: is a protein tyrosine kinase activity
